Organism: Bos taurus
Source: Gene Ontology annotations
Aspect: biological process
Evidence codes: IEA electronic annotation

Genes annotated directly (1):
- TYROBP (transmembrane immune signaling adaptor TYROBP): involved in, IEA

Further genes annotated to more specific terms (72):
- CRTC3 (CREB regulated transcription coactivator 3)
- CXCL11 (C-X-C motif chemokine ligand 11)
- IFNG (interferon gamma)
- LOC514978 (lipopolysaccharide-binding protein)
- TLR4 (toll like receptor 4)
- FCER1G (Fc epsilon receptor Ig)
- CXCL9 (C-X-C motif chemokine ligand 9)
- CXCL2 (chemokine (C-X-C motif) ligand 2)
- PF4 (platelet factor 4)
- CCL3 (chemokine (C-C motif) ligand 3)
- NR4A3 (nuclear receptor subfamily 4 group A member 3)
- CX3CR1 (C-X3-C motif chemokine receptor 1)
- STXBP3 (syntaxin binding protein 3)
- DOCK2 (dedicator of cytokinesis 2)
- FCGR3A (Fc fragment of IgG, low affinity IIIa, receptor (CD16a))
- DCSTAMP (dendrocyte expressed seven transmembrane protein)
- IL4 (interleukin 4)
- VAMP7 (vesicle associated membrane protein 7)
- GRO1 (chemokine (C-X-C motif) ligand 1 (melanoma growth stimulating activity, alpha))
- DNASE1 (deoxyribonuclease 1)
- CXCL13 (C-X-C motif chemokine ligand 13)
- KMT2E (lysine methyltransferase 2E (inactive))
- LBP (lipopolysaccharide binding protein)
- ANXA1 (annexin A1)
- SBNO2 (strawberry notch homolog 2)
- F2RL1 (F2R like trypsin receptor 1)
- AGER (advanced glycosylation end-product specific receptor)
- CXCL5 (chemokine (C-X-C motif) ligand 5)
- CSF2 (colony stimulating factor 2)
- KIT (KIT proto-oncogene, receptor tyrosine kinase)
- GPR15LG (G protein-coupled receptor 15 ligand)
- S100A13 (S100 calcium binding protein A13)
- PLCG2 (phospholipase C gamma 2)
- WNK4 (WNK lysine deficient protein kinase 4)
- DNASE1L3 (deoxyribonuclease 1L3)
- CLNK (cytokine dependent hematopoietic cell linker)
- BATF (basic leucine zipper ATF-like transcription factor)
- IL13 (interleukin 13)
- NFKBIZ (NFKB inhibitor zeta)
- CAMK4 (calcium/calmodulin dependent protein kinase IV)
- PPBP (pro-platelet basic protein)
- HYAL2 (hyaluronidase 2)
- GNAQ (G protein subunit alpha q)
- DYSF (dysferlin)
- S100A12 (S100 calcium binding protein A12)
- CXCL10 (C-X-C motif chemokine ligand 10)
- GNAI1 (G protein subunit alpha i1)
- ENPP3 (ectonucleotide pyrophosphatase/phosphodiesterase 3)
- PYCARD (PYD and CARD domain containing)
- A0AAA9TJD5
- GRN (granulin precursor)
- TMEM106A (transmembrane protein 106A)
- IFI35 (interferon induced protein 35)
- HMGB1 (high mobility group box 1)
- CXCL3 (chemokine (C-X-C motif) ligand 3)
- GRP (gastrin releasing peptide)
- STXBP2 (syntaxin binding protein 2)
- BATF2 (basic leucine zipper ATF-like transcription factor 2)
- IL15 (interleukin 15)
- CXCL8 (C-X-C motif chemokine ligand 8)
- RHOH (ras homolog family member H)
- SCN11A (sodium voltage-gated channel alpha subunit 11)
- ADAM10 (ADAM metallopeptidase domain 10)
- CCL5 (C-C motif chemokine ligand 5)
- JAK2 (Janus kinase 2)
- RAB44 (RAB44, member RAS oncogene family)
- SYK (spleen associated tyrosine kinase)
- CHGA (chromogranin A)
- EDN2 (endothelin 2)
- TRAF3IP2 (TRAF3 interacting protein 2)
- NMI (N-myc and STAT interactor)
- PRKCD (protein kinase C delta)

GO term: myeloid leukocyte activation
A change in the morphology or behavior of a myeloid leukocyte resulting from exposure to an activating factor such as a cellular or soluble ligand.
Identifier: GO:0002274
Synonyms: myeloid leucocyte activation
Parent terms: is a leukocyte activation
Child terms with annotated genes: myeloid dendritic cell activation (9); myeloid cell activation involved in immune response (34); granulocyte activation (29); macrophage activation (22); monocyte activation (4); mast cell activation (13)
